Kinase: DAPK3 (death associated protein kinase 3)
Organism: Homo sapiens
Source: KEA3, PTMsigDB library
Content: substrates from PTMsigDB

Substrates (8):
TP53, RPL13A, MDM2, CDKN1A, DAPK3, PPP1R14A, BECN1, MYL12B
